Transcription factor: ZNF679 (zinc finger protein 679)
Species: Homo sapiens
Database: ChEA3, ARCHS4 co-expression library
Content: the 300 genes whose expression follows the factor's most closely across public RNA-seq samples

Co-expressed genes (300):
UBTFL3 ZNF735 PRAMEF5 PRAMEF9 HNRNPCL3 UBTFL5 C1DP2 ZSCAN5B PRAMEF15 DUXA PRAMEF11 KHDC1P1 PRAMEF20 C1DP4 TPRX1 TPRX2 PRAMEF4 LEUTX ZSCAN4 PRAMEF25 PRAMEF19 HNRNPCL4 PRAMEF22 PRAMEF6 PRAMEF18
MBD3L2 FOXR1 PRAMEF26 DUXB PRAMEF33 ZNF280A MBD3L3 UBTFL1 UBTFL2 SNAI1P1 KLF17 SSU72L5 HNRNPCL2 PRAMEF10 SSU72L3 HNRNPCL1 ZIM3 BRDT RFPL4A PRAMEF27 ARGFX DPPA3 KHDC1L ZNF723 DPRX
SSU72L6 BECN2 DPPA3P2 RFPL4AL1 SSU72L4 PRAMEF14 SSU72L2 PRAMEF28P PRAMEF17 CCNA1 TRIM51BP PRAMEF12 RFPL1 RFPL2 H1-1 PRAMEF36P PRELID3BP4 TRIM75 PRR23B DPPA5 KDM4E MBD3L5 CCNE1 KHDC3L TRIM43B
ARIH2P1 ACTL8 ATP5PBP7 TRIM60 TRIM51FP RPL12P47 PRAMEF13 ZNF733P ZNF728 ATP1B3P1 PRAMEF2 PRSS58 GDF9 PRAMEF8 MRPS16P1 FAM90A28P SOX15 TRIM53AP PKD1L3 SIAH1 OR1A1 ZSCAN5C PRAMEF1 CFAP58 TRIM64FP
PRAMEF35P NLRP13 SSU72L1 GIP IL17B KLF18 FAM90A27P NAA11 TRIM43 TRIM53CP PDCL3 MAJIN ZNF479 OOSP2 PRAMEF7 UBTFL7 ARL4D NANOGNB FRG2EP ZNF734P IZUMO1R FIGLA TRIM49D1 ABCC6P1 PRAMEF30P
UBTFL6 BIK ZNF705D ZNF296 PADI6 TRIM43CP RPSAP3 TRIM49C TRIM49D2 TRIM51 TRIM61 RPS17P11 EIF4A3P1 TRIM49 NLRP4 SERTAD3 SSU72P6 ZP4 TRIM51CP SSX4 SSX4B IGHEP1 ALPG PRAMEF34P ZP2
RFPL4B ZNF705G HDGFL1 PABPN1L OOEP SLC6A5 PRRG4 ELOBP2 TCF24 AURKC CUL2 MFSD2A OR7E19P ALG1L15P FAM153B TMEM92 SNAPC2 GINS3 GATA6 MED26 CSNK1A1P1 TRIM64DP DNMT1 ZSCAN5DP OR8G5
NLRP11 MKRN4P CCNB1 MFAP1 OR2W5 FRG2B ZNF705A ZNF676 KHDC1 RNF25 AMD1 SPMIP9 SPATA2 HYLS1 RPL12P43 DPPA2 ACCSL FRG2 ZNF716 UBE2C SPMAP2 ZNF534 TOPORS KLHL11 ADAD1
C1DP3 CENPA HAUS6P2 SSX2 OR4K17 YRDC STIL MSRA SLC35E4 TRIM48 DBR1 RPL10L HMGB1P42 FRG2C TCEA2 TFB2M RPL12P33 CCDC178 ZNF597 NLRP9 RPL37P1 ZNF394 NUFIP1 OTX2 TAS1R1
TRIAP1P1 H1-7 MAGEA2 AK7 HSF2BP TRIM64 SERTAD1 GPATCH3 ZNF705EP LYPD4 FBXO5 HPSE2 FRAT2 TUBB8P7 HHLA2 BZW1P2 FAM151A VN2R19P MED15P5 TRIM77BP TRIM49B WEE2 SPDYC RHEBL1 SSX2B
NRBF2 SALL4P7 PCP4L1 TPRXL DDIAS TRIM77 CT47B1 RPL23AP59 PRR23A TIMM8A MAGEA12 CNNM2 TBPL1 MTCO3P4 TLE6 ZNF878 VCY VCY1B WDR47 RPL12P6 ZP3 VCX2 SSX6P YPEL2 DNAJC15
HNRNPA1P8 VN1R37P RPL41P5 RPL29P7 DCDC2 CNBD1 TOR1B TFDP3 HMGB1P26 MTCO3P12 RSPH10B EIF3LP3 TUBB8B RPL12P15 FOXO1B MED15P1 USP2 MEIKIN PRSS41 ZNF885P RPL12P27 NLRP5 BMP15 RBM46 TAFA3
